GO term: ubiquitin binding
Species: Dictyostelium discoideum
Database: Gene Ontology annotations
Description: Binding to ubiquitin, a protein that when covalently bound to other cellular proteins marks them for proteolytic degradation.
Identifier: GO:0043130
Parent terms: is a ubiquitin-like protein binding
Aspect: molecular function
Evidence codes: IBA biological aspect of ancestor; IDA direct assay; IEA electronic annotation; IPI physical interaction

Genes annotated directly (4):
- ascc2 (activating signal cointegrator 1 complex subunit): enables, IEA; IBA
- mekA (MAP kinase kinase): enables, IPI with UniProtKB:Q557I6 PMID:12062087
- rasG (Ras GTPase): enables, IDA PMID:24338482
- tom1 (GAT domain-containing protein): enables, IDA PMID:19054384; IEA

Genes annotated directly: enables, IEA (7):
cnrD DDB_G0268232 DDB_G0270388 DDB_G0274365 DDB_G0285763 HBS1 vps36

Genes annotated directly: enables, IBA (14):
bub3, DDB_G0270358, DDB_G0274349, DDB_G0275557, DDB_G0277533, DDB_G0279421, DDB_G0280423, DDB_G0291259, DDB_G0293498, rae1, rcbA, tsg101, vps28, wdr92
